tongue cancer cell line
Homo sapiens, Harmonizome dataset TISSUES Text-mining Tissue Protein Expression Evidence Scores

Set type: tissue
Association: protein-tissue associations from automated text-mining of biomedical literature
Measurement: association by text-mining

Genes (170):
COMMD9, CA9, CAB39L, ISCA2, TPD52L2, APIP, COQ6, TP53, MMP2, FJX1, MIR346, BLCAP, CCL23, ING5, MMP9, GALNT2, ABCD4, MAP3K3, CENPH, SERPINB3, BATF2, UBE2E3, CASP3, ZNF410, VEGFC,
CRADD, MT4, KIF2C, ANXA5, MTUS1, RLN1, TRIM44, ONECUT3, ENDOG, CCND1, MIR25, BAX, JDP2, PPFIA1, RALB, BMF, PPOX, CDKN1A, MIR27B, MAU2, PHLDA1, FUCA1, BIRC5, MMP25, EGFR,
BCL2L1, G3BP1, CDC27, RGS1, CPOX, MIR19A, CD109, TPD52, TLN1, SKP2, LTBP3, KLK10, EGFL7, ABCC5, MAP3K7, TIMP2, ACYP1, LTBP2, AKT1, CDC25C, RAD21, SUV39H1, CDH1, NDUFS3, ATR,
PTGS2, CHEK1, RHOA, EPAS1, PDHX, MIR222, JUN, CASP10, SLC1A1, CASP8, CCNA1, MYO6, BBC3, ETS1, CD274, BECN1, HDAC1, COL18A1, EP300, ROBO1, MMP8, SAA2, CDC25B, FOXP1, CHPF,
RIPK4, HIF1A, CCNE1, PDCD4, ATG5, PLAU, STAT3, MMP1, GSTP1, WEE1, SFN, PTTG1, MMP7, GOLPH3, DNAJB1, MCRIP2, RACK1, SASH1, SOS1, RPTOR, LAMA2, IGFBP6, IL22, ROCK1, TIMP1,
CCNB1, PARP1, TPT1, TWIST1, TBP, FECH, PLCG1, H2AC20, H2AC18, H2AC19, TPM3, TUBA1A, ITGA6, JUND, BSG, TSPO, GSTM2, PPARA, CDK1, TXN, MDM2, ETV4, MAPK3, RALA, FLT4,
IFNA1, HDAC9, HDAC2, DSP, TPM1, HSP90AA1, IKBKB, MAPK8, CSN1S1, TNFSF10, IGFBP5, NFKBIA, CASP9, SRC, ANG, RAC2, SAA1, VEGFA, ANXA1, PRKDC
